Transcription factor: PREB (prolactin regulatory element binding)
Species: Homo sapiens
Database: ChEA3 tissue library, retina
Content: genes co-expressed with the factor in samples of this tissue

Co-expressed genes (300):
MPV17L2, MON1A, CDK2AP2, YIPF2, ALG3, SCAMP3, SF3B5, B4GALT3, AUP1, DOLK, RPN1, FZD9, TMEM120A, GMPPB, ASB6, PSMD8, INTS5, STX5, MUL1, PSMB5, C6orf47, ARF1, INTS15, ORMDL2, TNFRSF18,
MIEN1, TRAPPC3, MRPS2, YIF1A, FAM174C, TMEM115, CUTA, HLA-A, LAMTOR2, SEC61B, SLC61A1, TMUB1, MAEA, DOLPP1, EEIG1, PSMD3, CLPTM1, SLC3A2, SLC25A39, COPE, HSPB8, VCP, SHARPIN, JTB, ELOVL5,
NRBP1, COASY, SLC33A2, PTDSS2, ZFYVE19, SKIC2, BAHD1, EMC6, PPP6R1, ARL8A, RAD23A, PKN1, EEFSEC, SIGMAR1, MCOLN1, GPAA1, PGAP6, CERS2, B3GALT6, RNF181, POR, PEF1, RNF123, PSMB4, UCK1,
DAD1, PSENEN, SSNA1, BHLHA15, MEPCE, GPR137, FBXW5, ZNF213, FARSA, WDR24, DGAT1, HSF1, GFUS, RNF26, TBC1D13, PTDSS1, MTX1, PSMC4, PRR18, B3GNT2, RAPGEF1, TMEM147, DPM2, MRPL38, SCYL1,
TESK1, PSEN2, SLC35C1, MLF2, PI4K2A, FICD, MANF, TMEM141, PYGO2, ANAPC2, BET1L, NDUFA8, POLR2J, DHCR7, JAGN1, SIAH2, SERF2, SNX17, SND1, TMED9, COPG1, CCDC106, MESD, HDLBP, CHCHD4,
GAK, HLA-C, ZFPL1, ZNF768, TTC38, XKR8, NAXE, RABGGTA, PRDX5, LMAN2, KIAA2013, ZNF524, ZDHHC3, URM1, RAB5C, FASTK, MRPL34, THAP7, GET3, SLC35A4, ENDOG, BABAM2, HTRA2, ZNF777, P4HB,
GPS1, ATG2A, GALK1, RPS6KB2, DNAJC1, MRPL24, TIMMDC1, LONP1, RFXANK, CLDN23, YIPF3, SRPRA, CRB3, MSRB1, SLC27A4, HAX1, RER1, HYAL3, TST, MAP2K2, ISOC2, ATP5MF, PPIB, SMYD5, BLVRB,
ACO2, STRN4, EPHX4, LAMTOR1, TMEM219, SLC7A1, ALG2, EXOSC4, TBC1D10B, CYB561D2, SWI5, TRAPPC14, EMC7, RPS28, DDX41, RNH1, C14orf119, MDH2, SAMD10, GSTP1, KCNK13, PIGQ, C19orf53, FBXW9, NSMF,
LSR, PTPN23, SLC25A11, CYSTM1, ATP13A1, MTCH1, GTF3A, VPS18, ALG12, RITA1, THAP4, LRFN3, FIS1, KCNQ4, TMEM161A, MVB12A, TJAP1, SLC38A12, DCAF15, LYPLA2, TMEM208, MAP1S, GPANK1, ZBTB7B, PHPT1,
TMEM205, DEAF1, MAF1, SURF4, STYXL1, DDX49, UROD, FIBP, LSM10, SPHK2, B3GAT3, TPRA1, NEU1, TEX264, POMGNT2, NSDHL, IFNLR1, SLC35E4, STT3B, CCNP, RUSF1, MED26, MAPKAPK2, PEX6, ZDHHC1,
AGPAT2, AKR7A2, ZC3H3, C19orf38, GORASP1, SLC25A23, SIRT6, AGTRAP, GARIN5A, FDX2, BCAP31, DCPS, CCDC22, ELOB, PSMB1, SUCLG1, USF2, SCAMP2, TIMM13, NFE2L1, PSKH1, GSTT2B, WDR83OS, DEXI, CD63,
MRPL37, SGTA, UBN1, ZNF296, MRPS18A, PLPBP, RTKN, ZFTRAF1, STK40, MPDU1, JOSD2, TM2D2, SLC7A5, RHBDD3, PDK2, AGPAT1, MAP2K1, SBF1, RBM42, SURF1, KRT8P12, NDUFAF3, CPTP, MCRIP2, ATOX1
